Disease: normal pressure hydrocephalus
Species: Homo sapiens
Database: GenCC gene-disease validity submissions
Identifier: MONDO:0009366

Genes (1):
- CFAP43 (cilia and flagella associated protein 43): limited (autosomal dominant, Ambry Genetics)

Shown not to apply (1):
- CFAP43 : disputed evidence (autosomal dominant, ClinGen) PMID:25970244 PMID:29514928
